mitochondrial ATP synthesis coupled electron transport
Homo sapiens, Gene Ontology annotations

The transfer of electrons through a series of electron donors and acceptors, generating energy that is ultimately used for synthesis of ATP, as it occurs in the mitochondrial inner membrane or chloroplast thylakoid membrane.

Identifier: GO:0042775
Parent terms: is a ATP synthesis coupled electron transport
Child terms with annotated genes: mitochondrial electron transport, NADH to ubiquinone (44); mitochondrial electron transport, succinate to ubiquinone (5); mitochondrial electron transport, ubiquinol to cytochrome c (14); mitochondrial electron transport, cytochrome c to oxygen (22)
Aspect: biological process
Evidence codes: IBA biological aspect of ancestor; IEA electronic annotation; IMP mutant phenotype

Genes annotated directly (6):
- NDUFV3 (NADH:ubiquinone oxidoreductase subunit V3): involved in, IMP PMID:24746669; IBA
- NDUFS2 (NADH:ubiquinone oxidoreductase core subunit S2): involved in, IMP PMID:24746669
- NDUFB6 (NADH:ubiquinone oxidoreductase subunit B6): involved in, IMP PMID:24746669; IBA
- DGUOK (deoxyguanosine kinase): involved in, IEA
- NDUFA12 (NADH:ubiquinone oxidoreductase subunit A12): involved in, IMP PMID:24746669
- NDUFV1 (NADH:ubiquinone oxidoreductase core subunit V1): involved in, IMP PMID:24746669

Further genes annotated to more specific terms (79):
- COX4I1 (cytochrome c oxidase subunit 4I1)
- COX4I2 (cytochrome c oxidase subunit 4I2)
- COX5A (cytochrome c oxidase subunit 5A)
- COX5B (cytochrome c oxidase subunit 5B)
- COX6A1 (cytochrome c oxidase subunit 6A1)
- COX6A2 (cytochrome c oxidase subunit 6A2)
- COX6B1 (cytochrome c oxidase subunit 6B1)
- COX6C (cytochrome c oxidase subunit 6C)
- COX7A1 (cytochrome c oxidase subunit 7A1)
- COX7A2 (cytochrome c oxidase subunit 7A2)
- COX7A2L (cytochrome c oxidase subunit 7A2 like)
- COX7A2P2 (cytochrome c oxidase subunit 7A2 pseudogene 2)
- COX7B (cytochrome c oxidase subunit 7B)
- COX7B2 (cytochrome c oxidase subunit 7B2)
- COX7C (cytochrome c oxidase subunit 7C)
- COX8A (cytochrome c oxidase subunit 8A)
- COX8C (cytochrome c oxidase subunit 8C)
- COXFA4 (cytochrome c oxidase associated subunit FA4)
- CYC1 (cytochrome c1)
- CYCS (cytochrome c, somatic)
- MT-CO1 (mitochondrially encoded cytochrome c oxidase I)
- MT-CO2 (mitochondrially encoded cytochrome c oxidase II)
- MT-CO3 (mitochondrially encoded cytochrome c oxidase III)
- MT-CYB (mitochondrially encoded cytochrome b)
- MT-ND1 (mitochondrially encoded NADH dehydrogenase 1)
- MT-ND2 (mitochondrially encoded NADH dehydrogenase 2)
- MT-ND3 (mitochondrially encoded NADH dehydrogenase 3)
- MT-ND4 (mitochondrially encoded NADH dehydrogenase 4)
- MT-ND4L (mitochondrially encoded NADH 4L dehydrogenase)
- MT-ND5 (mitochondrially encoded NADH dehydrogenase 5)
- MT-ND6 (mitochondrially encoded NADH dehydrogenase 6)
- NDUFA1 (NADH:ubiquinone oxidoreductase subunit A1)
- NDUFA10 (NADH:ubiquinone oxidoreductase subunit A10)
- NDUFA11 (NADH:ubiquinone oxidoreductase subunit A11)
- NDUFA2 (NADH:ubiquinone oxidoreductase subunit A2)
- NDUFA3 (NADH:ubiquinone oxidoreductase subunit A3)
- NDUFA5 (NADH:ubiquinone oxidoreductase subunit A5)
- NDUFA6 (NADH:ubiquinone oxidoreductase subunit A6)
- NDUFA7 (NADH:ubiquinone oxidoreductase subunit A7)
- NDUFA8 (NADH:ubiquinone oxidoreductase subunit A8)
- NDUFA9 (NADH:ubiquinone oxidoreductase subunit A9)
- NDUFAB1 (NADH:ubiquinone oxidoreductase subunit AB1)
- NDUFAF1 (NADH:ubiquinone oxidoreductase complex assembly factor 1)
- NDUFB1 (NADH:ubiquinone oxidoreductase subunit B1)
- NDUFB10 (NADH:ubiquinone oxidoreductase subunit B10)
- NDUFB2 (NADH:ubiquinone oxidoreductase subunit B2)
- NDUFB3 (NADH:ubiquinone oxidoreductase subunit B3)
- NDUFB4 (NADH:ubiquinone oxidoreductase subunit B4)
- NDUFB5 (NADH:ubiquinone oxidoreductase subunit B5)
- NDUFB7 (NADH:ubiquinone oxidoreductase subunit B7)
- NDUFB8 (NADH:ubiquinone oxidoreductase subunit B8)
- NDUFB9 (NADH:ubiquinone oxidoreductase subunit B9)
- NDUFC1 (NADH:ubiquinone oxidoreductase subunit C1)
- NDUFC2 (NADH:ubiquinone oxidoreductase subunit C2)
- NDUFC2-KCTD14 (NDUFC2-KCTD14 readthrough)
- NDUFS1 (NADH:ubiquinone oxidoreductase core subunit S1)
- NDUFS3 (NADH:ubiquinone oxidoreductase core subunit S3)
- NDUFS4 (NADH:ubiquinone oxidoreductase subunit S4)
- NDUFS5 (NADH:ubiquinone oxidoreductase subunit S5)
- NDUFS6 (NADH:ubiquinone oxidoreductase subunit S6)
- NDUFS7 (NADH:ubiquinone oxidoreductase core subunit S7)
- NDUFS8 (NADH:ubiquinone oxidoreductase core subunit S8)
- NDUFV2 (NADH:ubiquinone oxidoreductase core subunit V2)
- SDHA (succinate dehydrogenase complex flavoprotein subunit A)
- SDHAF2 (succinate dehydrogenase complex assembly factor 2)
- SDHB (succinate dehydrogenase complex iron sulfur subunit B)
- SDHC (succinate dehydrogenase complex subunit C)
- SDHD (succinate dehydrogenase complex subunit D)
- UQCC3 (ubiquinol-cytochrome c reductase complex assembly factor 3)
- UQCR10 (ubiquinol-cytochrome c reductase, complex III subunit X)
- UQCR11 (ubiquinol-cytochrome c reductase, complex III subunit XI)
- UQCRB (ubiquinol-cytochrome c reductase binding protein)
- UQCRC1 (ubiquinol-cytochrome c reductase core protein 1)
- UQCRC2 (ubiquinol-cytochrome c reductase core protein 2)
- UQCRFS1 (ubiquinol-cytochrome c reductase, Rieske iron-sulfur polypeptide 1)
- UQCRFS1P1 (ubiquinol-cytochrome c reductase, Rieske iron-sulfur polypeptide 1 pseudogene 1)
- UQCRH (ubiquinol-cytochrome c reductase hinge protein)
- UQCRHL (ubiquinol-cytochrome c reductase hinge protein like)
- UQCRQ (ubiquinol-cytochrome c reductase complex III subunit VII)
